Organism: Homo sapiens
Source: Gene Ontology annotations
Aspect: molecular function
Evidence codes: EXP inferred from experiment; IBA biological aspect of ancestor; IEA electronic annotation; IMP mutant phenotype; ISS sequence or structural similarity

Genes annotated directly (5):
- DNAJC10 (DnaJ heat shock protein family (Hsp40) member C10): enables, ISS; IBA; IEA
- MSRB2 (methionine sulfoxide reductase B2): enables, IEA
- MSRB3 (methionine sulfoxide reductase B3): enables, IEA
- TXN2 (thioredoxin 2): enables, EXP PMID:23698001
- IFI30 (IFI30 lysosomal thiol reductase): enables, IMP PMID:10639150; IEA

Further genes annotated to more specific terms (4):
CLIC3, MSRA, MSRB1, TXNDC12

GO term: oxidoreductase activity, acting on a sulfur group of donors, disulfide as acceptor
Catalysis of an oxidation-reduction (redox) reaction in which a sulfur-containing group acts as a hydrogen or electron donor and reduces disulfide.
Identifier: GO:0016671
Synonyms: oxidoreductase activity, acting on sulphur group of donors, disulphide as acceptor
Parent terms: is a oxidoreductase activity, acting on a sulfur group of donors
Child terms with annotated genes: peptide-methionine (S)-S-oxide reductase activity (1); protein-disulfide reductase (glutathione) activity (3); peptide-methionine (R)-S-oxide reductase activity (3); L-methionine (S)-S-oxide reductase activity (1); L-methionine (R)-S-oxide reductase activity (3)
